Rescinnamin
Homo sapiens, DSigDB

Evidence: ChEMBL activity

Targets (2):
- EHMT2 (euchromatic histone lysine methyltransferase 2): Potency 8912.5 nM
- KDM4A (lysine demethylase 4A): Potency 28183.8 nM
